# SCRT2 (scratch family transcriptional repressor 2)

Organism: Homo sapiens
Source: ChEA3, Enrichr query co-occurrence library
Content: the 300 genes that most often appear with the factor in gene lists submitted for enrichment analysis

Co-occurring genes (297):
CACNA1A, LHFPL3, SCRT1, INSM1, ONECUT2, NCOA3, CHD6, CACNA1E, BCL11B, LPAR1, CPLX2, PKMYT1, OLFM1, PXDN, CUX2, SOX11, NFIX, SEZ6L, SRRM4, NEUROD1, GRIK3, POU3F3, MYT1L, ELAVL2, PCDH8,
DISP3, SHANK2, EGR1, CNTN2, INA, TRIM67, SMPD3, ELAVL4, CDH22, KCNQ2, NFIB, SLC1A2, CELF4, MAFB, RBFOX1, SLIT3, CDK5R2, LHX2, NEUROD2, KCNB1, VSTM2L, CELF3, DCC, SEZ6, UNC5A,
ELAVL3, PLPPR3, LHX1, NRN1, CDKN1A, SLC6A2, ANK1, DCX, CRMP1, CAMK2B, NPTX1, GPRIN1, KCNC1, SOX1, NFASC, NPPC, RUNX1T1, ADGRB1, NAV1, NMNAT2, NHLH2, NEFM, EBF1, NPAS3, ATP2B4,
NRXN2, PLXNA2, IQSEC3, HHAT, NR4A2, GAD1, SLC17A6, ISLR2, HES5, CADM3, CELSR3, BHLHE40, NFIA, FOS, SBK1, DSCAML1, BCL11A, MAPT, PAX6, CACNA1B, GLI2, ZFHX4, EBF3, ACTL6B, SOX9,
NRXN1, PTPRN2, MEIS2, NPTX2, NCAN, MGAT5B, FZD9, PTPRU, CHGA, SMIM29, PPP1R16B, ASCL1, RHBDL3, VGF, ATP1A3, DLGAP3, NR2E1, NRXN3, BTG2, RAB3C, MAPK8IP2, XKR7, PHF21B, KIF26B, MRTFA,
SLC12A5, BHLHE22, PRMT8, NEUROG1, SYT4, CELF5, ID4, CASZ1, MYCN, PLXNA4, FOSL2, HOOK2, DLGAP2, ROBO2, ST18, IGSF21, NAV2, SHANK1, DPYSL2, NHLH1, STMN2, PAX5, CACNA1C, GDAP1L1, ECEL1,
CDH4, TLCD3B, NFIC, S100G, BSN, SYT7, RARA, EPHA4, SNAP25, POU3F1, PRDM8, CYP26B1, RFX4, NR2F1, SLC32A1, GRIA2, NEUROG2, SPTBN4, LHX5, SLC17A7, PROX1, NR4A3, ZIC1, KCNH4, RTN1,
SYT6, ANAPC2, GRM4, LHX9, CAMTA1, EN2, GAD2, CREB3L1, CCND2, NR2F2, KIRREL3, GABBR2, SRRM3, LINGO1, SRCIN1, SDK2, ARK2C, HRH3, EGR3, ATF3, PBX3, MEIS1, SOX4, PHACTR3, AFF3,
SDK1, DLEC1, PTP4A3, ADARB2, CACNA1H, WNT4, UNC13A, PCDH17, CHGB, CHRNA4, JUN, ST8SIA2, SATB2, SHISA7, CACNA1I, CBFA2T3, ELFN2, ZFHX3, PAX2, PCSK2, EPHA10, ADAMTS17, CBLN1, TRPM2, NTN1,
TFAP2B, RBFOX3, NGFR, KLF4, DPYSL5, SLC6A1, SALL3, TNR, MPPED2, CLASP1, ZBTB16, TOX2, ST6GALNAC5, POU3F2, TMEM151B, NELL2, SERPINB8, AUTS2, KCNK3, TUBB3, KIF5A, CXCR4, CHST8, GSE1, DAB1,
DPP6, CDH19, TBR1, EMX1, BRSK2, POU4F2, POU4F1, DLGAP1, KALRN, MDGA1, DNER, RGS8, BCAN, EGR4, IGF1R, SCN3B, EGR2, NOL3, NCOR2, NECTIN1, KIF5C, DNAJC6, LIN28A, CAMK2N1, MSX1,
PKN1, CACNG4, DUSP12, ST8SIA3, CRTAC1, ETV5, SYT2, AMER3, B3GAT1, SNCB, SPRY4, MMP24, DCLK1, KLF13, PTPN5, STOX2, CADPS, PFKFB3, NTNG2, JPH3, RIPOR2, TGFB2
